Organism: Mus musculus
Source: Gene Ontology annotations
Aspect: biological process
Evidence codes: IBA biological aspect of ancestor; IDA direct assay; IEA electronic annotation; IEP expression pattern; IGI genetic interaction; IMP mutant phenotype; ISO sequence orthology; ISS sequence or structural similarity

Genes annotated directly (32):
- Acadl (acyl-Coenzyme A dehydrogenase, long-chain): acts upstream of or within, IMP PMID:21151927
- Acadm (acyl-Coenzyme A dehydrogenase, medium chain): acts upstream of or within, IMP PMID:16121256
- Acadvl (acyl-Coenzyme A dehydrogenase, very long chain): acts upstream of or within, IMP PMID:21151927
- Acot11 (acyl-CoA thioesterase 11): involved in, IEP PMID:11696000
- Adrb1 (adrenergic receptor, beta 1): acts upstream of or within, IGI with Adrb2 PMID:12161655; IGI with Adrb3 PMID:12161655; IGI with Adrb2 PMID:12387862; IGI with Adrb3 PMID:12387862 | involved in, IEA
- Adrb2 (adrenergic receptor, beta 2): acts upstream of or within, IGI with Adrb1 PMID:12161655; IGI with Adrb3 PMID:12161655; IGI with Adrb1 PMID:12387862; IGI with Adrb3 PMID:12387862 | involved in, IEA
- Adrb3 (adrenergic receptor, beta 3): acts upstream of or within, IGI with Adrb1 PMID:12161655; IGI with Adrb2 PMID:12161655; IGI with Adrb1 PMID:12387862; IGI with Adrb2 PMID:12387862
- Agt (angiotensinogen): acts upstream of or within, IMP PMID:12574102
- Bltp1 (bridge-like lipid transfer protein family member 1): acts upstream of or within, IMP PMID:36357390
- Cdh8 (cadherin 8): acts upstream of or within, IMP PMID:17392463
- Chrna7 (cholinergic receptor, nicotinic, alpha polypeptide 7): involved in, IDA (occurs in brain) PMID:19230830
- Cirbp: involved in, IEA
- Hsp90aa1 (heat shock protein 90, alpha (cytosolic), class A member 1): involved in, ISS
- Hspa2 (heat shock protein family A (Hsp70) member 2): involved in, ISS
- Hspd1 (heat shock protein 1 (chaperonin)): involved in, ISS
- Jund (jun D proto-oncogene, AP-1 transcription factor subunit): involved in, IEA
- Lipa (lipase A, lysosomal acid type): acts upstream of or within, IMP PMID:29374543; IMP PMID:33357458
- Lrp11 (low density lipoprotein receptor-related protein 11): involved in, IEP (occurs in amygdala) PMID:25262641
- Mcrip2 (MAPK regulated corepressor interacting protein 2): acts upstream of or within, IMP (occurs in brown fat) PMID:34088848
- Metrnl (meteorin, glial cell differentiation regulator-like): involved in, IDA PMID:24906147
- P2rx3 (purinergic receptor P2X, ligand-gated ion channel, 3): acts upstream of or within, IMP PMID:15927378
- Pcsk1n (proprotein convertase subtilisin/kexin type 1 inhibitor): acts upstream of or within, IDA PMID:16631141
- Plac8 (placenta-specific 8): acts upstream of or within, IMP PMID:21982742
- Rbm3 (RNA binding motif (RNP1, RRM) protein 3): acts upstream of or within, IDA PMID:15684048
- Scn11a (sodium channel, voltage-gated, type XI, alpha): involved in, IMP PMID:27224030
- Slc27a1 (solute carrier family 27 (fatty acid transporter), member 1): acts upstream of or within, IMP PMID:17130465
- Thra (thyroid hormone receptor alpha): acts upstream of or within, IMP PMID:12869545
- Tmem135 (transmembrane protein 135): acts upstream of or within, IDA PMID:21151927; ISO PMID:21151927
- Trpa1 (transient receptor potential cation channel, subfamily A, member 1): acts upstream of or within, IDA PMID:12654248; IMP PMID:16630838 | involved in, ISS; IEA; ISO
- Trpm8 (transient receptor potential cation channel, subfamily M, member 8): acts upstream of or within, IDA PMID:12654248; IDA PMID:17015441; IMP PMID:17481391; IMP PMID:17481392; 1 more | involved in, ISO; IEA
- Vgf (VGF nerve growth factor inducible): acts upstream of or within, IDA PMID:16631141
- Zfp516 (zinc finger protein 516): involved in, IDA PMID:25578880

Genes annotated directly: involved in, IBA (4):
- Ucp3 (uncoupling protein 3 (mitochondrial, proton carrier))
- Ucp2 (uncoupling protein 2 (mitochondrial, proton carrier))
- Slc25a27 (solute carrier family 25, member 27)
- Ucp1 (uncoupling protein 1 (mitochondrial, proton carrier))

Further genes annotated to more specific terms (17):
- Abraxas2 (BRISC complex subunit)
- Appl2 (adaptor protein, phosphotyrosine interaction, PH domain and leucine zipper containing 2)
- Ces1d (carboxylesterase 1D)
- Cidea (cell death-inducing DNA fragmentation factor, alpha subunit-like effector A)
- Dnajc3 (DnaJ heat shock protein family (Hsp40) member C3)
- Eif2ak3 (eukaryotic translation initiation factor 2 alpha kinase 3)
- Eif2ak4 (eukaryotic translation initiation factor 2 alpha kinase 4)
- Fcor (Foxo1 corepressor)
- Lipe (lipase E, hormone sensitive type)
- Lncbate10 (brown adipose tissue enriched long noncoding RNA 10)
- Nfe2l1 (nuclear factor, erythroid derived 2,-like 1)
- Plin1 (perilipin 1)
- Prkaa1 (protein kinase, AMP-activated, alpha 1 catalytic subunit)
- Prkaca (protein kinase, cAMP dependent, catalytic, alpha)
- Rnf34 (ring finger protein 34)
- Saxo1 (stabilizer of axonemal microtubules 1)
- Slc9a1 (solute carrier family 9 (sodium/hydrogen exchanger), member 1)

GO term: response to cold
Any process that results in a change in state or activity of a cell or an organism (in terms of movement, secretion, enzyme production, gene expression, etc.) as a result of a cold stimulus, a temperature stimulus below the optimal temperature for that organism.
Identifier: GO:0009409
Parent terms: is a response to stress; is a response to temperature stimulus
Child terms with annotated genes: cold acclimation (3); response to freezing (1); cellular response to cold (19)
